phosphatidylethanolamine flippase activity
Gallus gallus, Gene Ontology annotations

Catalysis of the movement of phosphatidylethanolamine from the exoplasmic to the cytosolic leaflet of a membrane, using energy from the hydrolysis of ATP.

Identifier: GO:0090555
Synonyms: phosphatidylethanolamine flippase activity (exoplasmic to cytosolic leaflet)
Parent terms: is a glycerophospholipid flippase activity
Aspect: molecular function
Evidence codes: IEA electronic annotation

Genes annotated directly: enables, IEA (4):
- ABCA4 (ATP binding cassette subfamily A member 4)
- ABCB1LA (ATP-binding cassette, sub-family B (MDR/TAP), member 1-like A)
- ATP11A (ATPase phospholipid transporting 11A)
- ATP8B4 (ATPase phospholipid transporting 8B4 (putative))
